# D-lactate dehydrogenase (cytochrome) activity

Organism: Candida albicans SC5314
Source: Gene Ontology annotations
Aspect: molecular function
Evidence codes: IBA biological aspect of ancestor

Catalysis of the reaction: (R)-lactate + 2 [Fe(III)cytochrome c] = 2 [Fe(II)cytochrome c] + 2 H+ + pyruvate.

Genes annotated directly (3):
- CAALFM_C100630WA (uncharacterized protein): enables, IBA
- DLD2 (D-lactate dehydrogenase): enables, IBA
- DLD1 (Dld1p): enables, IBA

Identifier: GO:0004458
Synonyms: (R)-lactate:ferricytochrome-c 2-oxidoreductase activity
Parent terms: is a oxidoreductase activity, acting on the CH-OH group of donors, cytochrome as acceptor; is a D-lactate dehydrogenase activity
